Organism: Danio rerio
Source: Gene Ontology annotations
Aspect: biological process
Evidence codes: ISS sequence or structural similarity

Genes annotated directly (1):
- clstn3 (calsyntenin 3): involved in, ISS

Further genes annotated to more specific terms (3):
lrrc4ba lrrc4bb si:zfos-741a10.3

GO term: regulation of excitatory synapse assembly
Any process that modulates the frequency, rate or extent of excitatory synapse assembly.
Identifier: GO:1904889
Synonyms: regulation of excitatory synapse formation
Parent terms: is a regulation of synapse assembly
Regulates: regulates excitatory synapse assembly
Child terms with annotated genes: regulation of postsynaptic density assembly (2); negative regulation of excitatory synapse assembly (1); positive regulation of excitatory synapse assembly (1)
